Organism: Drosophila melanogaster
Source: Alliance of Genome Resources curated wild-type expression

Genes expressed here (3):
- H15 (H15): (adult stage, immunohistochemistry) PMID:24046329; (adult stage, in situ reporter) PMID:19074289
- Mef2 (Myocyte enhancer factor 2): (adult stage, immunohistochemistry) PMID:19074289
- Tg (Transglutaminase): (adult stage, in situ reporter) PMID:21237266

Structure: adult ostial pore
An obliquely oriented, laterally located slit in the wall of the adult heart. There are 5 pairs of these: 2 in the first (anterior-most) heart chamber, and one in each of the other chambers (Lehmacher et al., 2012).
Identifier: FBbt:00003161
Parent terms: is a ostial pore; part of adult ostium
